Organism: Saccharomyces cerevisiae
Source: YeastEnrichr library GO Cellular Component 2018
Set type: genes annotated to a Gene Ontology cellular component

Genes (14):
- RSC9 (Rsc9p)
- SNF6 (Snf6p)
- ARP9 (Arp9p)
- TAF14 (TATA-binding protein-associated factor TAF14)
- SNF11 (Snf11p)
- SNF5 (Snf5p)
- SNF12 (Snf12p)
- SWI1 (Swi1p)
- RTT102 (Rtt102p)
- SFH1 (Sfh1p)
- SNF2 (SWI/SNF catalytic subunit SNF2)
- ARP7 (Arp7p)
- SWP82 (Swp82p)
- SWI3 (Swi3p)

Set: BAF-type complex (GO:0090544)
